Organism: Homo sapiens
Source: Enrichr library Rummagene signatures
Set type: gene sets mined from supplementary tables of open-access papers
Resource: https://rummagene.com/

Labelled up (1397):
AADAC, ABCA1, ABCC1, ABCC10, ABCC5, ABCF1, ABCF3, ABHD11, ABI2, ABT1, ACOT7, ACP5, ACTL6A, ACTR2, ACTR3, ADA, ADAMDEC1, ADCY7, ADGRB2, ADM, ADNP, ADRM1, AFG3L2, AGBL5, AGO3,
AGPS, AHCTF1, AHDC1, AIM2, AK2, AKAP8L, AKR1B1, ALG3, ALG8, ALK, ALPL, ALS2CL, AMOTL2, ANKRD27, ANP32E, ANPEP, ANXA3, AP1G2, AP2M1, APBA2, APBB2, APH1A, APLP1, APOA1, APOBEC3B,
APOBEC3D, APOBEC3F, APOBEC3G, APOBEC3H, APOC1, APOE, APOOL, AQP5, ARF5, ARFGAP1, ARHGAP12, ARHGAP29, ARIH1, ARL4C, ARMC1, ARPC1B, ARPC5, ASF1B, ASNS, ASPM, ATAD2, ATF5, ATF7IP, ATG101, ATP13A3,
ATP1B3, ATP2B1, ATP5F1E, ATP5F1EP2, ATP5MC1, ATP5ME, ATP5MF, ATP5PF, ATP6V0B, ATP6V1B1, ATXN3, AUNIP, AUP1, AURKA, AURKB, AUTS2, B3GALNT1, B4GALT2, B4GALT3, B4GALT5, BAK1, BARD1, BASP1, BCAM, BCAT1,
BCL7C, BGLAP, BID, BIRC5, BLM, BMAL2, BOP1, BPGM, BPNT2, BRAF, BRD9, BST2, BUB1, BUB1B, BUB3, BUD23, BUD31, BZW2, C1QA, C2, CA9, CACNA1A, CACNA2D2, CAD, CALU,
CAMTA1, CAPG, CAPRIN2, CARHSP1, CASP6, CASP8AP2, CBLC, CBS, CBX3, CBX5, CCDC51, CCDC59, CCDC6, CCL20, CCNA2, CCNB1, CCNB2, CCNE1, CCNE2, CCNF, CCNL1, CCNL2, CD163, CD320, CD47,
CDC123, CDC20, CDC23, CDC25A, CDC25B, CDC6, CDC7, CDC73, CDCA3, CDCA4, CDCA8, CDH6, CDK2, CDK4, CDK5, CDKN2A, CDKN2C, CDKN3, CDR2L, CEBPG, CELSR3, CEMIP, CENPA, CENPE, CENPF,
CENPN, CENPU, CEP170, CEP55, CFB, CHAF1A, CHAF1B, CHCHD3, CHD7, CHEK1, CHEK2, CHFR, CHI3L1, CHKA, CHODL, CHST2, CIT, CKAP2, CKAP5, CKS1B, CKS2, CLCC1, CLCN2, CLDN16, CLDN3,
CLDN4, CLDN6, CLEC5A, CLEC7A, CLIC3, CLIC4, CLIC5, CLIP2, CLK1, CLK2, CLPB, CLSTN3, CMC2, CNIH4, COL10A1, COL11A1, COL13A1, COL16A1, COL1A1, COL1A2, COL3A1, COL4A1, COL5A1, COL5A2, COL8A2,
COL9A1, COL9A2, COL9A3, COLGALT1, COMP, COPE, COPG1, COPS5, CORO1A, CORO1C, COX5B, COX6B1, COXFA4L2, CP, CPNE1, CPOX, CPSF1, CPSF4, CRABP1, CRABP2, CRIP1, CSAD, CSE1L, CSNK1D, CSNK2A1,
CSNK2A3, CSPG5, CSTA, CSTF1, CTPS1, CTPS2, CTSA, CTSL, CTSV, CXCL1, CXCL10, CXCL11, CXCL13, CXCL2, CXCL3, CXCL9, CYB5R2, CYBRD1, CYC1, CYCS, CYP2J2, CYRIB, DAG1, DARS2, DAXX,
DAZAP1, DBF4, DBN1, DCK, DCLRE1C, DCUN1D1, DCUN1D2, DDAH2, DDIT3, DDIT4, DDX11, DDX11L8, DDX12P, DDX21, DDX27, DDX49, DECR2, DEF8, DEFB1, DENND1A, DENND4B, DEPDC1, DERL1, DFFB, DGAT1,
DHCR7, DHFR, DHFR2, DHTKD1, DIRAS2, DKC1, DLG1, DLK1, DLL3, DMTF1, DNAJC10, DNASE2, DNM1L, DNMT1, DNMT3A, DNMT3B, DOK5, DONSON, DPEP3, DPH2, DPM1, DPP3, DR1, DRAP1, DSC2,
DSN1, DTL, DTYMK, DUSP2, DUSP5, DUSP6, DVL3, DXO, DYRK2, E2F1, E2F3, E2F8, EBNA1BP2, EBP, ECT2, EDEM2, EFEMP2, EFNA1, EFNA3, EFNA4, EGFL6, EGLN1, EHMT2, EIF2AK2, EIF2B5,
EIF4E2, EIF4EBP1, EIF4G1, EIF6, ELF3, ELOA, ELOVL1, ELOVL6, EMG1, EML4, ENC1, ENO1, ENO2, EPHA2, EPHB2, EPHB3, EPS15L1, EPYC, ERCC6L, ERF, ERMP1, ESF1, ESPL1, ETFRF1, ETV4,
ETV5, EXO1, EXOSC4, EXOSC5, EXOSC9, EXT1, EZH2, F2R, FAAP100, FAAP24, FABP5, FABP5P3, FADS1, FADS3, FAM111A, FAM131A, FAM216A, FAM32A, FAM50A, FAM90A1, FAM90A10, FAM90A12, FAM90A13, FAM90A14, FAM90A15,
FAM90A16, FAM90A17, FAM90A18, FAM90A19, FAM90A20, FAM90A22, FAM90A23, FAM90A24, FAM90A26, FAM90A27P, FAM90A2P, FAM90A5, FAM90A7, FAM90A8, FAM90A9, FANCG, FANCI, FAP, FARSA, FASTK, FASTKD1, FASTKD3, FBN2, FBXL6, FBXO17,
FBXO28, FBXO46, FBXO5, FCGR1A, FCGR1BP, FCGR2A, FCGR2B, FCGR2C, FCHO1, FEN1, FGF18, FGF9, FHL2, FJX1, FKBP10, FKBP3, FKBP4, FLAD1, FMR1, FN1, FNBP1L, FNBP4, FOLR2, FOLR3, FOSL2,
FOXK2, FOXM1, FRZB, FSCN1, FST, FXYD7, FZD10, FZD2, G6PD, GAB2, GAB4, GABPB2, GABRE, GADD45A, GALE, GALNT6, GANAB, GATAD2A, GBP1, GBP2, GBP3, GCDH, GDPD2, GDPD3, GDPD5,
GFUS, GGH, GID8, GINS1, GINS2, GINS4, GIPC1, GLDC, GLMN, GLRX2, GMFB, GMIP, GMNN, GMPS, GNL2, GNL3, GNL3L, GNPDA1, GOLT1B, GPAA1, GPATCH2, GPC4, GPI, GPM6B, GPR19,
GPRC5A, GPRC5B, GPS1, GPSM2, GPX3, GRB2, GREM1, GRINA, GSK3B, GSPT1, GSTM3, GTF2H4, GTF2IRD1, GTPBP2, GTPBP3, GTPBP4, GTPBP8, GTSE1, GZMB, GZMH, H1-2, H1-3, H2AC25, H2AC4, H2AC8,
H2AX, H2AZ1, H2BC13, H2BC5, H3C13, H3C14, H3C15, H3C2, H4C1, H4C11, H4C12, H4C13, H4C14, H4C15, H4C16, H4C2, H4C3, H4C4, H4C5, H4C6, H4C8, H4C9, HACD2, HACL2, HDGF,
HEATR3, HGS, HIKESHI, HLA-DQA1, HLA-DQA2, HLTF, HMBS, HMGA1, HMGA2, HMGB2, HMGB3, HMMR, HOMER1, HOMER3, HOOK1, HP1BP3, HPSE, HSD17B10, HSD17B14, HSPA14, HSPA4, HSPA9, HSPBAP1, HTR3A, ICAM1,
IDH1, IDH2, IER3, IFI27, IFI27L1, IFI27L2, IFI30, IFI44, IFI44L, IFIH1, IFIT1, IFIT1B, IFIT2, IFIT3, IFRD1, IGF2, IGF2BP2, IGF2BP3, IGFBP2, IGFBP3, IL11RA, IL13RA2, IL1RAP, ILF2, IMPDH1,
INA, INAVA, ING4, INHBA, INHBB, INPPL1, INTS13, INTS6, INTS7, INTS8, IRAK1, IRF1, IRF3, IRF7, IRX5, ISG15, ITCH, ITGB5, ITGB8, ITM2C, JADE3, JARID2, JPT1, JUN, KANSL2,
KCMF1, KCNK5, KCNMB3, KCNMB4, KHDC4, KIF11, KIF14, KIF15, KIF18A, KIF1A, KIF20A, KIF22, KIF23, KIF2C, KIF3C, KIF4A, KIF4B, KIF5C, KIFC1, KLHDC3, KLHL23, KLHL24, KLK5, KLK6, KLK7,
KLK8, KNTC1, KPNA2, KPNA4, KPTN, KRAS, KRT14, KRT15, KRT17, KRT23, KRT5, KRT6A, KRT6B, KRT6C, KRT7, KRT8, KRT86, LACTB2, LAGE3, LAMA5, LAMB1, LAMC1, LAMP3, LANCL2, LGMN,
LGR4, LIF, LIME1, LIN37, LMNB1, LMNB2, LMO3, LMO4, LOXL1, LPIN1, LRFN4, LRP4, LRP6, LRP8, LRRC14, LRRC15, LRRC40, LRRC8D, LRRN2, LSG1, LSM2, LSM4, LSM5, LSR, LTBP2,
LUM, LY6E, LYPLA1, MAD2L1, MAGOH, MAL, MALT1, MAN2B1, MAP4K1, MAP7D1, MAPKAP1, MARCHF6, MARCKSL1, MCCC1, MCL1, MCM10, MCM2, MCM3, MCM4, MCM5, MCM6, MCM7, MCUR1, MDK, MED28,
MED8, MELK, MEOX1, MEST, MFAP2, MFN1, MGAT4A, MICA, MICB, MKI67, MKNK1, MLF2, MLLT11, MMP1, MMP10, MMP11, MMP12, MMP9, MOB1A, MPHOSPH10, MRGBP, MRPL11, MRPL12, MRPL13, MRPL15,
MRPL19, MRPL2, MRPL34, MRPL35, MRPL4, MRPL42, MRPS12, MRPS15, MRPS17, MRPS30, MRTO4, MSANTD3-TMEFF1, MSH2, MST1, MST1L, MST1R, MSX1, MT1X, MT2A, MTARC1, MTCH2, MTERF3, MTF2, MTHFD2, MTIF2,
MUC16, MUTYH, MX1, MX2, MXD3, MYBL1, MYBL2, MYCL, MYCLP1, MYL6B, MYO10, MYO1B, MYO9B, NAB1, NABP2, NAPG, NARS2, NASP, NBEAL2, NCAPD2, NCAPD3, NCAPG, NCAPG2, NCAPH, NCBP2,
NCBP2L, NDC1, NDC80, NDRG1, NDUFA9, NDUFS1, NDUFS6, NDUFS8, NECTIN2, NECTIN3, NEFH, NEIL3, NEK2, NEO1, NETO2, NEU1, NFE2L3, NFKBIE, NID2, NIPSNAP1, NLRP2, NLRP7, NME4, NMU, NNMT,
NOX4, NPC1, NPM3, NPTX2, NPY, NQO1, NRAS, NRBP1, NREP, NSD2, NSUN5, NSUN5P2, NT5DC2, NTF3, NUAK2, NUCKS1, NUDT1, NUP107, NUP155, NUP210, NUP42, NUP85, NUSAP1, OAS1, OAS2,
OAS3, OASL, OGDHL, OIP5, OPLAH, OSBPL10, OSBPL3, OVOL2, OXCT1, OXTR, P3H1, PA2G4, PAFAH1B3, PAICS, PAIP1, PAK1, PAK1IP1, PALB2, PAQR4, PARP1, PARP12, PARP2, PARP6, PARPBP, PAX6,
PAX8, PAXIP1, PBK, PCBP4, PCCB, PCK1, PCK2, PCLAF, PCNA, PCNT, PCP4, PDCD10, PDCD5, PDHX, PDSS1, PDYN, PEA15, PEG10, PELI1, PELI2, PEX13, PFDN2, PFDN4, PFDN6, PFKP,
PGD, PGGHG, PGM1, PHACTR1, PHACTR4, PHF20L1, PHGDH, PHLDA2, PHTF2, PHYH, PIK3CA, PIK3R3, PILRB, PIM1, PIMREG, PIP5K1A, PITRM1, PKM, PKN1, PLAAT1, PLAC1, PLAU, PLAUR, PLD3, PLEKHF1,
PLEKHO1, PLK1, PLK4, PLOD1, PLOD2, PLTP, PLXNA1, PMM2, PMS2, PNO1, PNOC, POGK, POLA2, POLB, POLD1, POLE, POLE2, POLQ, POLR2D, POLR2H, POLR2K, POP7, POU2F3, PPAN, PPAN-P2RY11,
PPAT, PPFIBP1, PPIB, PPP1R14B, PPP1R1A, PPP2R3A, PPP4C, PPP4R2, PPT1, PRAF2, PRC1, PRCC, PREB, PRELID3B, PRIM1, PRKAG2, PRKCI, PRKDC, PRPF19, PRPF3, PRRX2, PRSS1, PRSS2, PRSS21, PRSS3,
PRSS3P2, PRSS8, PSAT1, PSMA7, PSMB2, PSMC4, PSMD2, PSME2, PSME4, PSRC1, PTBP2, PTCD3, PTH2R, PTK7, PTN, PTP4A3, PTPRG, PTS, PTTG1, PTTG2, PTTG3P, PTX3, PUF60, PUS1, PUS7,
PXDN, PXMP4, PYCR1, PYCR3, PYROXD1, R3HDM1, RAB2A, RAB32, RAB5IF, RACGAP1, RAD1, RAD21, RAD51, RAD51AP1, RAD54L, RAE1, RALA, RAP1GAP, RASAL1, RB1CC1, RBCK1, RBM28, RBM38, RCN2, RCN3,
REC8, RECQL4, REEP4, RFC2, RFC3, RFC4, RFC5, RFWD3, RFX5, RFXANK, RGL2, RGS1, RGS16, RHBDF2, RIF1, RIGI, RIT1, RLF, RMDN1, RMND5A, RNASEH1, RNASEH2A, RND3, RNF24, RNF44,
RNF7, ROR1, RPAP3, RPL39L, RPN1, RPP25, RPP30, RPP40, RRAGC, RRM2, RRP1, RSAD2, RSF1, RSRC1, RSRP1, RUNX3, RUSC1, RYR1, S100A1, S100A14, S100A2, S100A4, S100A9, SAR1A, SAR1B,
SCD, SCEL, SCG2, SCG5, SCNM1, SCRIB, SDC1, SDHAF3, SDS, SEC24A, SEC61A2, SEMA3A, SENP5, SERPINB5, SERPINE1, SERPINH1, SERTAD2, SERTAD3, SETDB1, SF3B4, SFMBT1, SFN, SFT2D2, SFXN1, SH2D2A,
SHARPIN, SHCBP1, SHMT2, SIGLEC1, SIGLEC24P, SIGLECL1, SIRT7, SKIC2, SKP2, SLAMF8, SLC10A3, SLC12A8, SLC15A3, SLC16A1, SLC17A5, SLC1A3, SLC20A1, SLC25A13, SLC25A16, SLC25A32, SLC25A36, SLC29A2, SLC2A1, SLC2A6, SLC36A1,
SLC38A1, SLC38A2, SLC39A1, SLC39A4, SLC43A3, SLC4A2, SLC52A1, SLC52A2, SLC5A3, SLC5A6, SLC6A8, SLC7A5, SLCO3A1, SMARCC1, SMC4, SMG5, SMNDC1, SMPDL3B, SMS, SNCG, SNRPA1, SNRPB, SNRPB2, SNRPE, SNTB1,
SNX10, SORT1, SOX11, SOX12, SOX4, SOX9, SPAG4, SPAG5, SPARC, SPATS2, SPC25, SPDL1, SPINK5, SPOCK2, SPON1, SPP1, SPRY4, SQLE, SRD5A1, SRPK1, SRPX2, SS18L1, SS18L2, SSBP1, SSBP3,
SST, ST6GALNAC5, STAB1, STAM, STAT1, STC2, STIL, STIP1, STK17B, STK38L, STMN1, STXBP6, SUB1, SUGCT, SULF1, SULT1C2, SUPV3L1, SUSD4, SUV39H1, SV2A, SYNCRIP, SYNGR3, SYT11, SYT17, TACC3,
TAF11, TAF2, TAF5, TAP1, TARBP1, TARBP2, TARS1, TARS2, TASOR2, TBCC, TBCE, TCERG1, TCOF1, TDG, TDO2, TDP1, TEAD4, TEDC2, TEX10, TFAM, TFAP2A, TFAP2C, TFB2M, TFDP2, TGFBI,
TGM1, THAP12, THBS1, THBS2, THBS3, THEM6, THEMIS2, THOC6, THUMPD2, THY1, TIA1, TIGAR, TIMCC, TIMELESS, TIMM17B, TIMM44, TIMM8B, TIMP2, TIPIN, TK1, TM4SF1, TM7SF2, TMEFF1, TMEM132A, TMEM158,
TMEM165, TMEM267, TMEM39B, TMEM45A, TMPO, TMPRSS3, TMPRSS4, TMSB10, TNC, TNFAIP2, TNFAIP6, TNFRSF11B, TNFRSF12A, TNFRSF21, TNFSF4, TNNC1, TNNI3, TNNT1, TOMM40, TOP1, TOP2A, TOPBP1, TPD52L2, TPI1, TPX2,
TRAPPC3, TRIB1, TRIB2, TRIB3, TRIM24, TRIO, TRIP13, TRIP6, TRMT1, TRO, TROAP, TRPM2, TSNAX, TTC13, TTF2, TTK, TUBA1C, TUBA4A, TUBB, TUBB2B, TUBB3, TUBG1, TUFT1, TWIST1, TYMS,
TYW2, UBAP2L, UBD, UBE2C, UBE2S, UBE2V2, UBFD1, UBP1, UCHL1, UCHL5, UCK2, UCKL1, UNG, UPF3B, UPK3B, UPP1, USP18, USP36, USP39, USP41P, USP5, UTP11, VAV3, VAX2, VCAN,
VEGFA, VGLL1, VPS45, VPS72, VPS8, VRK1, WASF1, WDR12, WDR3, WDR62, WNT7A, WWTR1, XAF1, XPO1, XPOT, XRCC2, YAP1, YARS1, YBX2, YEATS2, YEATS4, YKT6, YPEL1, YRDC, YTHDF2,
ZBTB35, ZC3H3, ZDHHC13, ZDHHC18, ZFP30, ZGPAT, ZIC1, ZMYM1, ZNF107, ZNF117, ZNF124, ZNF136, ZNF146, ZNF184, ZNF208, ZNF217, ZNF250, ZNF35, ZNF426, ZNF490, ZNF493, ZNF512B, ZNF593, ZNF595, ZNF600,
ZNF623, ZNF652, ZNF668, ZNF670, ZNF692, ZNF7, ZNF708, ZNF716, ZNF718, ZNF726, ZNF728, ZNF729, ZNF732, ZNF880, ZNF90, ZNF91, ZNF99, ZNHIT1, ZPR1, ZWILCH, ZWINT, ZZZ3

Set: PMC3605242-1752-0509-7-12-S1.xls-Up-regulated-Unnamed 1
Study: PMC3605242
